Organism: Danio rerio
Source: FishEnrichr library KEGG 2019
Set type: genes taking part in a curated pathway

Genes (136):
- adcy1a (adenylate cyclase 1a)
- adcy1b (adenylate cyclase 1b)
- adcy2a (adenylate cyclase 2a)
- adcy2b (adenylate cyclase 2b (brain))
- adcy3a (adenylate cyclase 3a)
- adcy5 (adenylate cyclase 5)
- adcy6a (adenylate cyclase 6a)
- adcy6b (adenylate cyclase 6b)
- adcy7 (adenylate cyclase 7)
- adcy8 (adenylate cyclase 8 (brain))
- adcy9
- asip1 (agouti signaling protein 1)
- calm1a (calmodulin 1a)
- calm1b (calmodulin 1b)
- calm2a (calmodulin 2a (phosphorylase kinase, delta))
- calm2b (calmodulin 2b, (phosphorylase kinase, delta))
- calm3a (calmodulin 3a (phosphorylase kinase, delta))
- calm3b (calmodulin 3b (phosphorylase kinase, delta))
- calml4a (calmodulin like 4a)
- camk2a (calcium/calmodulin dependent protein kinase II alpha)
- camk2b
- camk2b1 (calcium/calmodulin dependent protein kinase II beta 1)
- camk2d1 (calcium/calmodulin dependent protein kinase II delta 1)
- camk2d2 (calcium/calmodulin dependent protein kinase II delta 2)
- camk2g1 (calcium/calmodulin dependent protein kinase II gamma 1)
- camk2g2 (calcium/calmodulin dependent protein kinase II gamma 2)
- creb1a (cAMP responsive element binding protein 1a)
- creb3l1 (cAMP responsive element binding protein 3 like 1)
- creb3l2 (cAMP responsive element binding protein 3 like 2)
- creb3l3a (cAMP responsive element binding protein 3 like 3a)
- creb3l3l (cAMP responsive element binding protein 3-like 3 like)
- creb3l4 (cAMP responsive element binding protein 3 like 4)
- crebbpa (CREB binding lysine acetyltransferase a)
- crebbpb (CREB binding lysine acetyltransferase b)
- ctnnb1 (catenin beta 1)
- dct (dopachrome tautomerase)
- dvl1a (dishevelled segment polarity protein 1a)
- dvl1b (dishevelled segment polarity protein 1b)
- dvl2 (dishevelled segment polarity protein 2)
- dvl3
- dvl3a (dishevelled segment polarity protein 3a)
- edn1 (endothelin 1)
- ednrba (endothelin receptor type Ba)
- ep300a (EP300 lysine acetyltransferase a)
- ep300b (EP300 lysine acetyltransferase b)
- fzd1 (frizzled class receptor 1)
- fzd10 (frizzled class receptor 10)
- fzd2 (frizzled class receptor 2)
- fzd3a (frizzled class receptor 3a)
- fzd3b (frizzled class receptor 3b)
- fzd4 (frizzled class receptor 4)
- fzd5 (frizzled class receptor 5)
- fzd6 (frizzled class receptor 6)
- fzd7a (frizzled class receptor 7a)
- fzd7b (frizzled class receptor 7b)
- fzd8a (frizzled class receptor 8a)
- fzd8b (frizzled class receptor 8b)
- fzd9a (frizzled class receptor 9a)
- fzd9b (frizzled class receptor 9b)
- gna11a (G protein subunit alpha 11a)
- gna14 (G protein subunit alpha 14)
- gna15.1 (G protein subunit alpha 15, tandem duplicate 1)
- gna15.4 (G protein subunit alpha 15, tandem duplicate 4)
- gnai1 (G protein subunit alpha i1)
- gnai2a (G protein subunit alpha i2a)
- gnai2b (G protein subunit alpha i2b)
- gnai3 (G protein subunit alpha i3)
- gnaia (guanine nucleotide binding protein (G protein), alpha inhibiting activity polypeptide a)
- gnao1a (G protein subunit alpha o1a)
- gnao1b (G protein subunit alpha o1b)
- gnaq (G protein subunit alpha q)
- gnas (GNAS complex locus)
- gsk3aa (glycogen synthase kinase 3 alpha a)
- gsk3ba (glycogen synthase kinase 3 beta, genome duplicate a)
- hrasa (HRas proto-oncogene, GTPase a)
- hrasb (HRas proto-oncogene, GTPase b)
- kita (KIT proto-oncogene, receptor tyrosine kinase a)
- kitb (KIT proto-oncogene, receptor tyrosine kinase b)
- kitlga (kit ligand a)
- kitlgb (kit ligand b)
- kras (KRas proto-oncogene, GTPase)
- lef1 (lymphoid enhancer binding factor 1)
- map2k1 (mitogen-activated protein kinase kinase 1)
- map2k2a (mitogen-activated protein kinase kinase 2a)
- map2k2b (mitogen-activated protein kinase kinase 2b)
- mapk1 (mitogen-activated protein kinase 1)
- mapk3 (mitogen-activated protein kinase 3)
- mc1r (melanocortin 1 receptor)
- mitfa (melanocyte inducing transcription factor a)
- mitfb (melanocyte inducing transcription factor b)
- nras (NRAS proto-oncogene, GTPase)
- plcb2 (phospholipase C, beta 2)
- plcb3 (phospholipase C, beta 3 (phosphatidylinositol-specific))
- plcb4
- pomca (proopiomelanocortin a)
- prkacaa (protein kinase, cAMP-dependent, catalytic, alpha, genome duplicate a)
- prkacab (protein kinase, cAMP-dependent, catalytic, alpha, genome duplicate b)
- prkacba (protein kinase, cAMP-dependent, catalytic, beta a)
- prkacbb (protein kinase, cAMP-dependent, catalytic, beta b)
- prkcaa (protein kinase C, alpha, a)
- prkcab (protein kinase C, alpha, b)
- prkcba (protein kinase C, beta a)
- prkcbb (protein kinase C, beta b)
- prkcg (protein kinase C, gamma)
- raf1a (Raf-1 proto-oncogene, serine/threonine kinase a)
- raf1b (Raf-1 proto-oncogene, serine/threonine kinase b)
- si:ch211-132f19.7 (si:ch211-132f19.7)
- si:dkey-206f10.1 (si:dkey-206f10.1)
- tcf7 (transcription factor 7)
- tcf7l1a (transcription factor 7 like 1a)
- tcf7l2 (transcription factor 7 like 2)
- tyr (tyrosinase)
- tyrp1a (tyrosinase-related protein 1a)
- tyrp1b (tyrosinase-related protein 1b)
- wnt1 (wingless-type MMTV integration site family, member 1)
- wnt10a (wingless-type MMTV integration site family, member 10a)
- wnt10b (wingless-type MMTV integration site family, member 10b)
- wnt11 (wingless-type MMTV integration site family, member 11)
- wnt16 (wingless-type MMTV integration site family, member 16)
- wnt2ba (wingless-type MMTV integration site family, member 2Ba)
- wnt2bb (wingless-type MMTV integration site family, member 2Bb)
- wnt3 (wingless-type MMTV integration site family, member 3)
- wnt3a (wingless-type MMTV integration site family, member 3A)
- wnt4 (wingless-type MMTV integration site family, member 4)
- wnt5a (wingless-type MMTV integration site family, member 5a)
- wnt5b (wingless-type MMTV integration site family, member 5b)
- wnt6a (wingless-type MMTV integration site family, member 6a)
- wnt6b (wingless-type MMTV integration site family, member 6b)
- wnt7aa (wingless-type MMTV integration site family, member 7Aa)
- wnt7ba (wingless-type MMTV integration site family, member 7Ba)
- wnt7bb (wingless-type MMTV integration site family, member 7Bb)
- wnt8a (wingless-type MMTV integration site family, member 8a)
- wnt8b (wingless-type MMTV integration site family, member 8b)
- wnt9a (wingless-type MMTV integration site family, member 9A)
- wnt9b (wingless-type MMTV integration site family, member 9B)
- zgc:55558 (zgc:55558)

Gene set: Melanogenesis
